Organism: Gallus gallus
Source: Gene Ontology annotations
Aspect: molecular function
Evidence codes: IEA electronic annotation

Genes annotated directly (2):
- PIGM (phosphatidylinositol glycan anchor biosynthesis class M): enables, IEA
- PIGV (phosphatidylinositol glycan anchor biosynthesis class V): enables, IEA

Further genes annotated to more specific terms (2):
- PIGB (phosphatidylinositol glycan anchor biosynthesis class B)
- PIGZ (phosphatidylinositol glycan anchor biosynthesis class Z)

GO term: GPI mannosyltransferase activity
Catalysis of the transfer of an alpha-D-mannosyl residue from dolichol-P-mannose to GlcN-acyl-PI bearing 0-3 mannoses during formation of the GPI precursor.
Identifier: GO:0004376
Synonyms: glycolipid mannosyl transferase activity
Parent terms: is a mannosyltransferase activity
Child terms with annotated genes: dol-P-Man:Man(1)GlcN-acyl-PI alpha-1,6-mannosyltransferase activity (1); dol-P-Man:Man(2)GlcN-acyl-PI alpha-1,2-mannosyltransferase activity (1); dol-P-Man:Man(3)GlcN-acyl-PI alpha-1,2-mannosyltransferase activity (1); dol-P-Man:GlcN-acyl-PI alpha-1,4-mannosyltransferase activity (1)
